Aortopulmonary window
Homo sapiens, Human Phenotype Ontology gene annotations

A congenital anomaly with an abnormal connection between the aorta and the main pulmonary artery resulting in an aortopulmonary shunt.

Identifier: HP:0011604
Parent terms: is a Congenital malformation of the great arteries

Genes with this phenotype in their diseases (1):
- ALDH1A2 (aldehyde dehydrogenase 1 family member A2): diaphragmatic hernia 4, with cardiovascular defects (OMIM:620025, 1/3)
